# exudative vitreoretinopathy 4

Organism: Mus musculus
Source: Alliance of Genome Resources disease annotations
Evidence codes: IEA electronic annotation

An exudative vitreoretinopathy that has material basis in homozygous, compound heterozygous, or heterozygous mutation in the LRP5 gene on chromosome 11q13.2.

Associated genes (1):
- Lrp5 (low density lipoprotein receptor-related protein 5): implicated via orthology, IEA based on LRP5 (Hsa)

Identifier: DOID:0111411
Synonyms: EVR4
Parent terms: is a exudative vitreoretinopathy; is a autosomal genetic disease
